Organism: Homo sapiens
Source: GTRD 20.06 (part 2 of 5)
Method: at least one ChIP-seq meta-cluster of the factor in the promoter, -1000 to +100 bp from the transcription start site

Bound genes, continued:
CPD, CPE, CPEB2, CPEB2-DT, CPEB3, CPED1, CPM, CPNE1, CPNE2, CPNE4, CPNE8, CPOX, CPPED1, CPQ, CPS1, CPSF1, CPSF3, CPSF4, CPSF7, CPT1A, CPVL, CPXM1, CR2, CR936218.1, CRACD,
CRACDL, CRADD, CRAMP1, CRAT37, CRBN, CRCP, CREB1, CREB3L1, CREB3L2, CREB3L4, CREB5, CREBL2, CREBRF, CRELD1, CREM, CRIM1, CRIM1-DT, CRIP2, CRIPT, CRIPTO, CRISPLD2, CRK, CRLF2, CRLS1, CRNKL1,
CROCC, CROCC2, CROCCP2, CROT, CRPPA-AS1, CRTAP, CRTC2, CRTC3, CRTC3-AS1, CRY1, CRY2, CRYAB, CRYBB2P1, CRYBG2, CRYGC, CRYGS, CRYL1, CRYZ, CRYZL1, CRYZL2P, CRYZL2P-SEC16B, CS, CSAD, CSDE1, CSF1,
CSF1R, CSF2, CSF2RA, CSGALNACT1-AS1, CSGALNACT2, CSGALNACT2-DT, CSH2, CSKMT, CSMD1, CSNK1A1, CSNK1D, CSNK1G2, CSNK1G3, CSNK2A2, CSNK2B, CSPG4, CSPG5, CSPP1, CSRNP1, CSRNP2, CSRP1, CST6, CSTB, CSTBP1, CSTF1,
CSTF2T, CSTPP1, CT69, CTCF, CTCFL, CTDP1, CTDSP1, CTDSPL2, CTHRC1, CTNNA1, CTNNAL1, CTNNB1, CTNNBIP1, CTNNBL1, CTNND1, CTNS, CTRB1, CTSA, CTSB, CTSC, CTSD, CTSH, CTSS, CTSZ, CTTN,
CTTNBP2, CTU1, CTU2, CUEDC1, CUEDC2, CUL2, CUL3, CUL4A, CUL4B, CUL5, CUL7, CUL9, CUTA, CUTALP, CUTC, CUX1, CWC15, CWC22, CWC25, CWC27, CWF19L1, CWF19L2, CXADR, CXCL11, CXCL17,
CXCL8, CXCR3, CXCR4, CXCR6, CXorf38, CXXC4, CXXC4-AS1, CXXC5, CYB561, CYB561D1, CYB5A, CYB5B, CYB5D2, CYB5R3, CYB5R4, CYB5R5, CYBC1, CYBRD1, CYCS, CYFIP1, CYGB, CYLD, CYLD-AS1, CYP17A1, CYP1B1,
CYP1B1-AS1, CYP20A1, CYP26A1, CYP26B1, CYP27A1, CYP2R1, CYP2W1, CYP39A1, CYP3A43, CYP4A44P, CYP4B1, CYP4F11, CYP4F12, CYP4F2, CYP4F3, CYP4V2, CYP4X1, CYP51A1, CYP51A1-AS1, CYP7A1, CYREN, CYRIB, CYS1, CYSLTR1, CYTH1,
CYTH2, CYTH3, CYTIP, D2HGDH, DAAM1, DAB1, DAB2, DAB2IP, DACT3, DACT3-AS1, DAG1, DAGLB, DALRD3, DAP, DAP-DT, DAPK1, DAPK2, DAPK3, DAPL1, DAPP1, DARS1, DARS1-AS1, DARS2, DAW1, DAXX,
DAZAP1, DAZAP2, DBF4, DBF4B, DBI, DBNL, DBP, DBT, DBX1, DCAF1, DCAF11, DCAF12, DCAF13, DCAF16, DCAF17, DCAF4L2, DCAF5, DCAF6, DCAF7, DCAF8, DCAF8-DT, DCBLD1, DCBLD2, DCDC1, DCDC2B,
DCHS2, DCK, DCLK2, DCLRE1C, DCN, DCP1A, DCPH1, DCTD, DCTN1, DCTN4, DCTN5, DCTPP1, DCUN1D2, DCUN1D3, DCUN1D4, DCUN1D5, DCX, DCXR, DCXR-DT, DDAH1, DDB2, DDC, DDIAS, DDIT3, DDIT4,
DDIT4-AS1, DDN, DDO, DDR1, DDR2, DDRGK1, DDX1, DDX10, DDX11L10, DDX11L5, DDX17, DDX18, DDX19B, DDX20, DDX23, DDX24, DDX25, DDX39A, DDX39B, DDX39B-AS1, DDX3X, DDX41, DDX42, DDX46, DDX47,
DDX49, DDX5, DDX51, DDX54, DDX55, DDX59, DDX59-AS1, DEAF1, DECR2, DEF6, DEF8, DEGS1, DEK, DELE1, DELEC1, DEMA1, DENND10, DENND1A, DENND1B, DENND2B, DENND3, DENND3-AS1, DENND4A, DENND4B, DENND4C,
DENND5A, DENND5B-AS1, DENND6A, DENND6A-DT, DENND6B, DENR, DEPDC1, DEPDC4, DEPDC5, DEPDC7, DEPP1, DERL2, DES, DESI1, DESI2, DET1, DFFA, DFFB, DGAT1, DGAT2, DGCR6L, DGCR8, DGKA, DGKB, DGKD,
DGKE, DGKG, DGKI, DGKQ, DGLUCY, DGUOK, DHCR7, DHDDS, DHFR2, DHODH, DHPS, DHRS1, DHRS12, DHRS13, DHRS3, DHRS4-AS1, DHRS4L2, DHTKD1, DHX16, DHX29, DHX30, DHX32, DHX33, DHX34, DHX35,
DHX40, DHX58, DHX8, DHX9, DIABLO, DIAPH1, DIAPH1-AS1, DIAPH2-AS1, DIAPH3, DICER1, DICER1-AS1, DIDO1, DIMT1P1, DIO2, DIP2A, DIP2B, DIP2C, DIPK1A, DIRAS2, DIRC3, DIS3L, DIS3L2, DISC1, DIXDC1, DKFZP434A062,
DKK2, DKK2-AS2, DKK3, DKK4, DKKL1, DLAT, DLC1, DLD, DLEU2, DLG2, DLG3, DLG5, DLGAP1-AS6, DLGAP4, DLL1, DLL4, DLST, DLX2, DLX2-DT, DLX4, DLX5, DMAC2, DMAC2L, DMAP1, DMBX1,
DMD, DMGDH, DMPK, DMRT2, DMTF1, DMTF1-AS1, DMTN, DMWD, DMXL1, DMXL2, DNAAF1, DNAAF10, DNAAF19, DNAAF3, DNAAF5, DNAH1, DNAH11, DNAH14, DNAH17, DNAH7, DNAH8, DNAI1, DNAI4, DNAJA1, DNAJA3,
DNAJB1, DNAJB11, DNAJB12, DNAJB2, DNAJB4, DNAJB5, DNAJB5-DT, DNAJB6, DNAJB9, DNAJC11, DNAJC13, DNAJC16, DNAJC17, DNAJC18, DNAJC19, DNAJC2, DNAJC24, DNAJC25, DNAJC25-GNG10, DNAJC27, DNAJC27-AS1, DNAJC28, DNAJC30, DNAJC5B, DNAJC6,
DNAJC8, DNAJC9-AS1, DNAL1, DNAL4, DNASE1, DNASE2, DNHD1, DNLZ, DNM1L, DNM2, DNM3, DNMBP, DNMBP-AS1, DNMT1, DNMT3A, DNPEP, DNPEP-AS1, DNPH1, DNTTIP2, DOCK10, DOCK2, DOCK5, DOCK6, DOCK7, DOCK7-DT,
DOCK8, DOCK9, DOHH, DOK2, DOK3, DOK7, DOLK, DONSON, DOP1A, DOP1B, DOT1L, DPAGT1, DPCD, DPH1, DPH2, DPH3, DPH5, DPH5-DT, DPM1, DPM3, DPP3, DPP3P2, DPP4, DPP6, DPP8,
DPP9, DPT, DPY19L3, DPY19L3-DT, DPY19L4, DPY30, DPYD-AS1, DPYS, DPYSL3, DR1, DRAM1, DRAM2, DRAP1, DRC1, DRC3, DRC4, DRC7, DRC9, DRG1, DRG2, DROSHA, DSCC1, DSEL-AS1, DSN1, DSP,
DSP-AS1, DST, DSTN, DSTYK, DTD1, DTNA, DTNB, DTWD1, DTWD2, DTX4, DUOXA1, DUS1L, DUS2, DUS3L, DUS4L, DUSP1, DUSP10, DUSP12, DUSP14, DUSP15, DUSP16, DUSP19, DUSP2, DUSP22, DUSP28,
DUSP4, DUSP5, DUSP6, DUSP8, DUSP9, DUT, DVL1, DVL2, DXO, DYM, DYNC1H1, DYNC1LI2, DYNC1LI2-DT, DYNC2I1, DYNC2I2, DYNLT2, DYNLT4, DYRK1A, DYRK1B, DYRK2, DYRK4, DYSF, DZIP1, DZIP1L, E2F3,
E2F5, E2F6, E2F7, E2F8, E4F1, EAF1, EAPP, EARS2, EBAG9, EBF4, EBI3, EBLN3P, ECD, ECE1, ECE2, ECH1, ECHDC1, ECHDC3, ECI1, EDC3, EDC4, EDEM1, EDEM2, EDF1, EDN2,
EDRF1, EDRF1-DT, EEA1, EED, EEF1A1, EEF1A1P23, EEF1A1P45, EEF1AKMT2, EEF1AKMT3, EEF1D, EEF1E1, EEF2, EEF2K, EEFSEC, EEIG1, EEPD1, EFCAB10, EFCAB11, EFCAB12, EFCAB14, EFCAB7, EFEMP2, EFHB, EFHC1, EFHD1,
EFL1, EFNA1, EFNA3, EFNA4, EFNA4-EFNA3, EFNA5, EFNB1, EFR3B, EFTUD2, EGFL7, EGFL8, EGFLAM-AS5, EGFR, EGFR-AS1, EGLN2, EGOT, EGR2, EHBP1, EHBP1L1, EHD1, EHD2, EHD4, EHF, EHMT1, EI24,
EID3, EIF1, EIF1AD, EIF1B, EIF2AK2, EIF2AK3-DT, EIF2AK4, EIF2B1, EIF2B3, EIF2B4, EIF2B5, EIF2D, EIF2S2, EIF2S3, EIF3A, EIF3D, EIF3E, EIF3F, EIF3G, EIF3H, EIF3L, EIF3M, EIF4A1, EIF4A2, EIF4B,
EIF4E, EIF4EBP2, EIF4EBP3, EIF4G1, EIF4G2, EIF4G3, EIF4H, EIF5, EIF5A2, EIF5B, EIF6, EIPR1, ELAC1, ELAC2, ELANE, ELAPOR2, ELAVL1, ELF1, ELF3, ELFN1-AS1, ELFN2, ELK4, ELL2, ELL3, ELMO1,
ELMO2, ELMO3, ELOA, ELOCP18, ELOF1, ELOVL1, ELOVL2, ELOVL2-AS1, ELOVL6, ELOVL7, ELP1, ELP2, ELP3, ELP4, ELP6, EMC1, EMC10, EMC2, EMC3, EMC4, EMC6, EMC7, EMC8, EMC9, EMD,
EME1, EMG1, EMG1-1, EMILIN1, EML1, EML2, EML3, EMP1, EMP2, EMP3, EMX1, ENAH, ENAM, ENC1, ENDOG, ENG, ENKD1, ENKUR, ENO1, ENO1-AS1, ENO3, ENOSF1, ENOX2, ENPEP, ENPP1,
ENPP2, ENPP3, ENSG00000004866, ENSG00000064489, ENSG00000100101, ENSG00000105694, ENSG00000106540, ENSG00000115239, ENSG00000120709, ENSG00000122043, ENSG00000124224, ENSG00000124593, ENSG00000132204, ENSG00000133808, ENSG00000133961, ENSG00000137843, ENSG00000139323, ENSG00000141858, ENSG00000142539, ENSG00000144455, ENSG00000146147, ENSG00000151327, ENSG00000152926, ENSG00000154874, ENSG00000156273,
ENSG00000157306, ENSG00000158169, ENSG00000159216, ENSG00000159239, ENSG00000163156, ENSG00000166104, ENSG00000166272, ENSG00000166530, ENSG00000166848, ENSG00000167774, ENSG00000167807, ENSG00000168852, ENSG00000170919, ENSG00000171570, ENSG00000173366, ENSG00000174840, ENSG00000176124, ENSG00000176700, ENSG00000176882, ENSG00000176912, ENSG00000176933, ENSG00000177337, ENSG00000177822, ENSG00000178457, ENSG00000178636,
ENSG00000178882, ENSG00000179362, ENSG00000180221, ENSG00000180385, ENSG00000180867, ENSG00000181135, ENSG00000181222, ENSG00000181227, ENSG00000181741, ENSG00000182109, ENSG00000182257, ENSG00000182531, ENSG00000182621, ENSG00000182912, ENSG00000183055, ENSG00000183514, ENSG00000184220, ENSG00000184414, ENSG00000185031, ENSG00000185168, ENSG00000186301, ENSG00000187172, ENSG00000187534, ENSG00000188002, ENSG00000188185,
ENSG00000196096, ENSG00000196114, ENSG00000196295, ENSG00000196605, ENSG00000197099, ENSG00000197182, ENSG00000197536, ENSG00000197670, ENSG00000197943, ENSG00000198106, ENSG00000198211, ENSG00000198948, ENSG00000200084, ENSG00000201533, ENSG00000202360, ENSG00000203321, ENSG00000203706, ENSG00000203709, ENSG00000203761, ENSG00000203804, ENSG00000204188, ENSG00000205105, ENSG00000205464, ENSG00000205534, ENSG00000205622,
ENSG00000205682, ENSG00000205794, ENSG00000206120, ENSG00000206145, ENSG00000206417, ENSG00000206828, ENSG00000212127, ENSG00000212978, ENSG00000213160, ENSG00000213189, ENSG00000213228, ENSG00000213355, ENSG00000213486, ENSG00000213525, ENSG00000213561, ENSG00000213735, ENSG00000213888, ENSG00000213946, ENSG00000214289, ENSG00000214533, ENSG00000214534, ENSG00000214646, ENSG00000214812, ENSG00000214826, ENSG00000214900,
ENSG00000215067, ENSG00000215110, ENSG00000215154, ENSG00000215158, ENSG00000215237, ENSG00000215380, ENSG00000215447, ENSG00000215483, ENSG00000215486, ENSG00000215790, ENSG00000215878, ENSG00000215900, ENSG00000215905, ENSG00000216657, ENSG00000216775, ENSG00000217078, ENSG00000217120, ENSG00000217495, ENSG00000217801, ENSG00000217825, ENSG00000218180, ENSG00000218198, ENSG00000218363, ENSG00000218596, ENSG00000218617,
ENSG00000219163, ENSG00000219993, ENSG00000220412, ENSG00000220804, ENSG00000220871, ENSG00000223398, ENSG00000223478, ENSG00000223508, ENSG00000223546, ENSG00000223605, ENSG00000223635, ENSG00000223653, ENSG00000223725, ENSG00000223734, ENSG00000223745, ENSG00000223768, ENSG00000223774, ENSG00000223782, ENSG00000223813, ENSG00000223946, ENSG00000224032, ENSG00000224043, ENSG00000224063, ENSG00000224086, ENSG00000224093,
ENSG00000224157, ENSG00000224260, ENSG00000224312, ENSG00000224358, ENSG00000224361, ENSG00000224367, ENSG00000224459, ENSG00000224467, ENSG00000224505, ENSG00000224579, ENSG00000224614, ENSG00000224616, ENSG00000224666, ENSG00000224669, ENSG00000224671, ENSG00000224713, ENSG00000224727, ENSG00000224888, ENSG00000224897, ENSG00000224916, ENSG00000225078, ENSG00000225138, ENSG00000225205, ENSG00000225216, ENSG00000225292,
ENSG00000225297, ENSG00000225511, ENSG00000225513, ENSG00000225642, ENSG00000225650, ENSG00000225719, ENSG00000225742, ENSG00000225760, ENSG00000225807, ENSG00000225879, ENSG00000225880, ENSG00000225885, ENSG00000225914, ENSG00000225969, ENSG00000225981, ENSG00000226005, ENSG00000226041, ENSG00000226133, ENSG00000226200, ENSG00000226212, ENSG00000226242, ENSG00000226261, ENSG00000226314, ENSG00000226419, ENSG00000226441,
ENSG00000226536, ENSG00000226580, ENSG00000226604, ENSG00000226641, ENSG00000226652, ENSG00000226659, ENSG00000226803, ENSG00000226819, ENSG00000226822, ENSG00000226900, ENSG00000226945, ENSG00000227014, ENSG00000227028, ENSG00000227036, ENSG00000227038, ENSG00000227160, ENSG00000227248, ENSG00000227398, ENSG00000227482, ENSG00000227486, ENSG00000227492, ENSG00000227543, ENSG00000227589, ENSG00000227671, ENSG00000227702,
ENSG00000227709, ENSG00000227722, ENSG00000227773, ENSG00000227775, ENSG00000227790, ENSG00000227925, ENSG00000228044, ENSG00000228144, ENSG00000228146, ENSG00000228236, ENSG00000228238, ENSG00000228242, ENSG00000228274, ENSG00000228288, ENSG00000228293, ENSG00000228327, ENSG00000228328, ENSG00000228393, ENSG00000228477, ENSG00000228481, ENSG00000228536, ENSG00000228624, ENSG00000228639, ENSG00000228667, ENSG00000228737,
ENSG00000228750, ENSG00000228782, ENSG00000228791, ENSG00000228801, ENSG00000228835, ENSG00000228839, ENSG00000228897, ENSG00000228903, ENSG00000228917, ENSG00000229015, ENSG00000229097, ENSG00000229112, ENSG00000229143, ENSG00000229167, ENSG00000229228, ENSG00000229291, ENSG00000229334, ENSG00000229338, ENSG00000229473, ENSG00000229498, ENSG00000229530, ENSG00000229539, ENSG00000229559, ENSG00000229582, ENSG00000229647,
ENSG00000229672, ENSG00000229693, ENSG00000229716, ENSG00000229751, ENSG00000229766, ENSG00000229862, ENSG00000229878, ENSG00000229931, ENSG00000229947, ENSG00000230024, ENSG00000230091, ENSG00000230155, ENSG00000230185, ENSG00000230284, ENSG00000230309, ENSG00000230375, ENSG00000230428, ENSG00000230434, ENSG00000230438, ENSG00000230450, ENSG00000230530, ENSG00000230570, ENSG00000230621, ENSG00000230630, ENSG00000230647,
ENSG00000230731, ENSG00000230918, ENSG00000230952, ENSG00000230955, ENSG00000231079, ENSG00000231154, ENSG00000231170, ENSG00000231188, ENSG00000231294, ENSG00000231304, ENSG00000231369, ENSG00000231409, ENSG00000231471, ENSG00000231544, ENSG00000231715, ENSG00000231741, ENSG00000231747, ENSG00000231840, ENSG00000231856, ENSG00000231909, ENSG00000231916, ENSG00000232098, ENSG00000232104, ENSG00000232162, ENSG00000232332,
ENSG00000232352, ENSG00000232369, ENSG00000232380, ENSG00000232504, ENSG00000232546, ENSG00000232743, ENSG00000232756, ENSG00000232787, ENSG00000232855, ENSG00000232874, ENSG00000232912, ENSG00000232963, ENSG00000233058, ENSG00000233098, ENSG00000233117, ENSG00000233143, ENSG00000233155, ENSG00000233246, ENSG00000233255, ENSG00000233263, ENSG00000233275, ENSG00000233313, ENSG00000233396, ENSG00000233491, ENSG00000233537,
ENSG00000233547, ENSG00000233626, ENSG00000233664, ENSG00000233708, ENSG00000233780, ENSG00000233797, ENSG00000233806, ENSG00000233858, ENSG00000233860, ENSG00000233871, ENSG00000233928, ENSG00000234076, ENSG00000234174, ENSG00000234193, ENSG00000234323, ENSG00000234336, ENSG00000234350, ENSG00000234494, ENSG00000234502, ENSG00000234509, ENSG00000234535, ENSG00000234678, ENSG00000234685, ENSG00000234688, ENSG00000234690,
ENSG00000234784, ENSG00000234789, ENSG00000234811, ENSG00000234967, ENSG00000235010, ENSG00000235020, ENSG00000235042, ENSG00000235045, ENSG00000235062, ENSG00000235083, ENSG00000235084, ENSG00000235088, ENSG00000235151, ENSG00000235159, ENSG00000235181, ENSG00000235189, ENSG00000235214, ENSG00000235243, ENSG00000235354, ENSG00000235382, ENSG00000235408, ENSG00000235420, ENSG00000235424, ENSG00000235497, ENSG00000235510,
ENSG00000235617, ENSG00000235748, ENSG00000235813, ENSG00000235848, ENSG00000235910, ENSG00000235912, ENSG00000236021, ENSG00000236053, ENSG00000236136, ENSG00000236153, ENSG00000236168, ENSG00000236269, ENSG00000236318, ENSG00000236352, ENSG00000236386, ENSG00000236420, ENSG00000236519, ENSG00000236591, ENSG00000236658, ENSG00000236750, ENSG00000236751, ENSG00000236777, ENSG00000236930, ENSG00000237092, ENSG00000237107,
ENSG00000237138, ENSG00000237141, ENSG00000237154, ENSG00000237158, ENSG00000237166, ENSG00000237170, ENSG00000237298, ENSG00000237301, ENSG00000237352, ENSG00000237494, ENSG00000237525, ENSG00000237590, ENSG00000237601, ENSG00000237655, ENSG00000237663, ENSG00000237753, ENSG00000237775, ENSG00000237797, ENSG00000237854, ENSG00000237892, ENSG00000237945, ENSG00000237947, ENSG00000238018, ENSG00000238045, ENSG00000238166,
ENSG00000238266, ENSG00000238275, ENSG00000238287, ENSG00000238290, ENSG00000239332, ENSG00000239556, ENSG00000239801, ENSG00000239985, ENSG00000239995, ENSG00000240180, ENSG00000240216, ENSG00000240429, ENSG00000240708, ENSG00000240875, ENSG00000241143, ENSG00000241146, ENSG00000241228, ENSG00000241383, ENSG00000241456, ENSG00000241641, ENSG00000241690, ENSG00000241907, ENSG00000241990, ENSG00000242073, ENSG00000242198,
ENSG00000242244, ENSG00000242444, ENSG00000242507, ENSG00000242791, ENSG00000242797, ENSG00000242849, ENSG00000243024, ENSG00000243193, ENSG00000243243, ENSG00000243402, ENSG00000243507, ENSG00000243802, ENSG00000244167, ENSG00000244493, ENSG00000244541, ENSG00000244573, ENSG00000244619, ENSG00000244717, ENSG00000244879, ENSG00000245281, ENSG00000245322, ENSG00000245330, ENSG00000245468, ENSG00000245552, ENSG00000245750,
ENSG00000245904, ENSG00000245910, ENSG00000245958, ENSG00000246250, ENSG00000246263, ENSG00000246334, ENSG00000246448, ENSG00000246560, ENSG00000246889, ENSG00000247199, ENSG00000247317, ENSG00000247324, ENSG00000247735, ENSG00000247844, ENSG00000248015, ENSG00000248121, ENSG00000248161, ENSG00000248227, ENSG00000248235, ENSG00000248275, ENSG00000248288, ENSG00000248444, ENSG00000248458, ENSG00000248461, ENSG00000248503,
ENSG00000248515, ENSG00000248537, ENSG00000248587, ENSG00000248668, ENSG00000248740, ENSG00000248846, ENSG00000248884, ENSG00000248925, ENSG00000248996, ENSG00000249049, ENSG00000249069, ENSG00000249096, ENSG00000249175, ENSG00000249189, ENSG00000249240, ENSG00000249249, ENSG00000249262, ENSG00000249266, ENSG00000249372, ENSG00000249406, ENSG00000249472, ENSG00000249494, ENSG00000249540, ENSG00000249572, ENSG00000249623,
ENSG00000249661, ENSG00000249669, ENSG00000249673, ENSG00000249679, ENSG00000249740, ENSG00000249742, ENSG00000249743, ENSG00000249773, ENSG00000249820, ENSG00000249898, ENSG00000249967, ENSG00000250061, ENSG00000250174, ENSG00000250222, ENSG00000250282, ENSG00000250299, ENSG00000250362, ENSG00000250496, ENSG00000250622, ENSG00000250629, ENSG00000250644, ENSG00000250651, ENSG00000250740, ENSG00000250762, ENSG00000250771,
ENSG00000250801, ENSG00000250900, ENSG00000250910, ENSG00000250966, ENSG00000251003, ENSG00000251011, ENSG00000251131, ENSG00000251161, ENSG00000251162, ENSG00000251187, ENSG00000251288, ENSG00000251299, ENSG00000251301, ENSG00000251445, ENSG00000251535, ENSG00000251537, ENSG00000251675, ENSG00000251685, ENSG00000251802, ENSG00000251999, ENSG00000252139, ENSG00000252211, ENSG00000252719, ENSG00000253047, ENSG00000253049,
ENSG00000253111, ENSG00000253125, ENSG00000253172, ENSG00000253181, ENSG00000253196, ENSG00000253227, ENSG00000253244, ENSG00000253257, ENSG00000253266, ENSG00000253290, ENSG00000253320, ENSG00000253330, ENSG00000253364, ENSG00000253410, ENSG00000253445, ENSG00000253543, ENSG00000253582, ENSG00000253603, ENSG00000253633, ENSG00000253669, ENSG00000253695, ENSG00000253702, ENSG00000253801, ENSG00000253810, ENSG00000253819,
ENSG00000253852, ENSG00000253879, ENSG00000253912, ENSG00000253940, ENSG00000253981, ENSG00000254010, ENSG00000254014, ENSG00000254099, ENSG00000254131, ENSG00000254275, ENSG00000254363, ENSG00000254367, ENSG00000254427, ENSG00000254552, ENSG00000254638, ENSG00000254678, ENSG00000254680, ENSG00000254699, ENSG00000254732, ENSG00000254842, ENSG00000254851, ENSG00000254860, ENSG00000254871, ENSG00000254892, ENSG00000254929,
ENSG00000254979, ENSG00000255093, ENSG00000255104, ENSG00000255121, ENSG00000255144, ENSG00000255147, ENSG00000255169, ENSG00000255182, ENSG00000255198, ENSG00000255207, ENSG00000255234, ENSG00000255236, ENSG00000255254, ENSG00000255292, ENSG00000255299, ENSG00000255311, ENSG00000255422, ENSG00000255432, ENSG00000255443, ENSG00000255471, ENSG00000255507, ENSG00000255508, ENSG00000255513, ENSG00000255517, ENSG00000255568,
ENSG00000255585, ENSG00000255679, ENSG00000255760, ENSG00000255835, ENSG00000255872, ENSG00000255921, ENSG00000255966, ENSG00000256004, ENSG00000256028, ENSG00000256083, ENSG00000256128, ENSG00000256164, ENSG00000256206, ENSG00000256210, ENSG00000256262, ENSG00000256311, ENSG00000256351, ENSG00000256372, ENSG00000256377, ENSG00000256393, ENSG00000256407, ENSG00000256448, ENSG00000256464, ENSG00000256500, ENSG00000256514,
ENSG00000256566, ENSG00000256591, ENSG00000256632, ENSG00000256637, ENSG00000256721, ENSG00000256861, ENSG00000256982, ENSG00000257052, ENSG00000257065, ENSG00000257129, ENSG00000257135, ENSG00000257155, ENSG00000257221, ENSG00000257252, ENSG00000257303, ENSG00000257336, ENSG00000257355, ENSG00000257364, ENSG00000257379, ENSG00000257488, ENSG00000257489, ENSG00000257497, ENSG00000257512, ENSG00000257649, ENSG00000257725,
ENSG00000257800, ENSG00000257818, ENSG00000257830, ENSG00000257839, ENSG00000257878, ENSG00000257921, ENSG00000257953, ENSG00000257976, ENSG00000258011, ENSG00000258017, ENSG00000258072, ENSG00000258082, ENSG00000258101, ENSG00000258120, ENSG00000258168, ENSG00000258179, ENSG00000258186, ENSG00000258256, ENSG00000258311, ENSG00000258325, ENSG00000258373, ENSG00000258376, ENSG00000258384, ENSG00000258404, ENSG00000258446,
ENSG00000258465, ENSG00000258469, ENSG00000258474, ENSG00000258503, ENSG00000258527, ENSG00000258539, ENSG00000258595, ENSG00000258611, ENSG00000258623, ENSG00000258665, ENSG00000258674, ENSG00000258691, ENSG00000258694, ENSG00000258704, ENSG00000258711, ENSG00000258728, ENSG00000258774, ENSG00000258790, ENSG00000258793, ENSG00000258851, ENSG00000258924, ENSG00000258957, ENSG00000258998, ENSG00000258999, ENSG00000259003,
ENSG00000259053, ENSG00000259060, ENSG00000259066, ENSG00000259084, ENSG00000259088, ENSG00000259164, ENSG00000259171, ENSG00000259215, ENSG00000259265, ENSG00000259279, ENSG00000259316, ENSG00000259319, ENSG00000259342, ENSG00000259347, ENSG00000259354, ENSG00000259370, ENSG00000259380, ENSG00000259404, ENSG00000259409, ENSG00000259424, ENSG00000259441, ENSG00000259450, ENSG00000259459, ENSG00000259467, ENSG00000259500,
ENSG00000259521, ENSG00000259579, ENSG00000259595, ENSG00000259641, ENSG00000259699, ENSG00000259712, ENSG00000259717, ENSG00000259738, ENSG00000259747, ENSG00000259763, ENSG00000259784, ENSG00000259826, ENSG00000259827, ENSG00000259848, ENSG00000259943, ENSG00000259984, ENSG00000260031, ENSG00000260101, ENSG00000260123, ENSG00000260156, ENSG00000260159, ENSG00000260170, ENSG00000260173, ENSG00000260188, ENSG00000260213,
ENSG00000260219, ENSG00000260233, ENSG00000260342, ENSG00000260375, ENSG00000260404, ENSG00000260430, ENSG00000260443, ENSG00000260475, ENSG00000260479, ENSG00000260493, ENSG00000260498, ENSG00000260519, ENSG00000260526, ENSG00000260650, ENSG00000260657, ENSG00000260664, ENSG00000260678, ENSG00000260729, ENSG00000260735, ENSG00000260778, ENSG00000260870, ENSG00000260887, ENSG00000260899, ENSG00000260910, ENSG00000260914,
ENSG00000260923, ENSG00000260927, ENSG00000261029, ENSG00000261047, ENSG00000261067, ENSG00000261071, ENSG00000261080, ENSG00000261147, ENSG00000261220, ENSG00000261226, ENSG00000261227, ENSG00000261242, ENSG00000261348, ENSG00000261395, ENSG00000261416, ENSG00000261427, ENSG00000261431, ENSG00000261471, ENSG00000261514, ENSG00000261574, ENSG00000261575, ENSG00000261595, ENSG00000261606, ENSG00000261635, ENSG00000261717,
ENSG00000261761, ENSG00000261832, ENSG00000261884, ENSG00000262001, ENSG00000262099, ENSG00000262304, ENSG00000262583, ENSG00000262651, ENSG00000262801, ENSG00000262810, ENSG00000262879, ENSG00000263020, ENSG00000263212, ENSG00000263293, ENSG00000263312, ENSG00000263620, ENSG00000263682, ENSG00000263809, ENSG00000263873, ENSG00000263917, ENSG00000263934, ENSG00000264187, ENSG00000264345, ENSG00000264435, ENSG00000264538,
ENSG00000264589, ENSG00000264630, ENSG00000264772, ENSG00000264845, ENSG00000264914, ENSG00000265118, ENSG00000265179, ENSG00000265261, ENSG00000265342, ENSG00000265698, ENSG00000265798, ENSG00000265818, ENSG00000265888, ENSG00000266013, ENSG00000266304, ENSG00000266501, ENSG00000266575, ENSG00000266718, ENSG00000266844, ENSG00000266929, ENSG00000267001, ENSG00000267047, ENSG00000267084, ENSG00000267110, ENSG00000267140,
ENSG00000267174, ENSG00000267280, ENSG00000267282, ENSG00000267287, ENSG00000267292, ENSG00000267321, ENSG00000267322, ENSG00000267332, ENSG00000267334, ENSG00000267375, ENSG00000267376, ENSG00000267396, ENSG00000267432, ENSG00000267477, ENSG00000267484, ENSG00000267519, ENSG00000267530, ENSG00000267532, ENSG00000267582, ENSG00000267591, ENSG00000267598, ENSG00000267662, ENSG00000267676, ENSG00000267699, ENSG00000267737,
ENSG00000267751, ENSG00000267764, ENSG00000267778, ENSG00000267797, ENSG00000267986, ENSG00000268061, ENSG00000268133, ENSG00000268173, ENSG00000268230, ENSG00000268267, ENSG00000268465, ENSG00000268564, ENSG00000268750, ENSG00000268804, ENSG00000268858, ENSG00000268869, ENSG00000268870, ENSG00000269014, ENSG00000269054, ENSG00000269145, ENSG00000269181, ENSG00000269188, ENSG00000269243, ENSG00000269476, ENSG00000269516,
ENSG00000269588, ENSG00000269590, ENSG00000269622, ENSG00000269755, ENSG00000269859, ENSG00000269921, ENSG00000269961, ENSG00000270024, ENSG00000270084, ENSG00000270149, ENSG00000270252, ENSG00000270269, ENSG00000270299, ENSG00000270316, ENSG00000270321, ENSG00000270332, ENSG00000270419, ENSG00000270504, ENSG00000270578, ENSG00000270604, ENSG00000270673, ENSG00000270699, ENSG00000270708, ENSG00000270714, ENSG00000270753

Factor: NFIC (nuclear factor I C)
